Organism: Schizosaccharomyces pombe
Source: Gene Ontology annotations
Aspect: molecular function
Evidence codes: IEA electronic annotation; ISO sequence orthology

Genes annotated directly (1):
- ubc12 (NEDD8-conjugating enzyme Ubc12): enables, IEA; ISO

GO term: NEDD8 conjugating enzyme activity
Isoenergetic transfer of NEDD8 from one protein to another via the reaction X-NEDD8 + Y = Y-NEDD8 + X, where both the X-NEDD8 and Y-NEDD8 linkages are thioester bonds between the C-terminal amino acid of NEDD8 and a sulfhydryl side group of a cysteine residue.
Identifier: GO:0061654
Parent terms: is a NEDD8 transferase activity; is a ubiquitin-like protein conjugating enzyme activity
